Organism: Homo sapiens
Source: Harmonizome dataset SynGO Synaptic Gene Annotations
Set type: biological term
Association: gene-biological terms associations from curated gene annotations
Measurement: association by literature curation

Genes (291):
MRPS12 NTN1 RPL17 RPL24 RPL7 SLC3A2 EIF2S1 ARPC5L BRINP1 PGRMC2 RPS4X CORO1B HNRNPA1 RPS26 AP2B1 ARHGDIA ETFA RELA RANBP6 RPL23 PLD1 DPYSL5 TAGLN3 RPS18 GNG3
RPLP2 NPTX2 GNB4 PPM1H EIF5A GNG2 LIN7A RAB21 HNRNPLL FAM171B HNRNPF UBA52 VLDLR PHB1 DVL3 RPS2 CDH9 NRG3 RPS16 RPS3 FZD4 RELB TUFM WNT3A AGRN
EIF1AX TSC2 OGT RPS5 HABP4 EEF2 BCAS1 TPD52 RPS27A HNRNPUL2 RAB8A EIF2S3 IL1RAP YBX1 FLOT1 GRN NUDT3 FUBP1 RPL10 YWHAH EIF1AY CDH11 RPL28 DPP6 YWHAE
ABLIM3 PPFIA3 GABRA3 GNB2 EIF5B PURG CDH13 PPP2R1A AP2S1 CDH6 ATG16L1 RPL9 PTPRZ1 AP2M1 RPL23A SH3GL1 EPS15 CPNE7 RPL5 RPL30 FGB GPC1 RPL38 VCPIP1 ADGRB2
SNX14 AP1G2 EIF3F NAPG RPS21 AP2A2 HAPLN1 ADD1 SLC18A1 FGG DAAM1 ELAVL2 RPS17 HNRNPUL1 RPLP1 CAPRIN1 RPS14 QKI RPS9 FBXL20 TDRD1 ATG5 CALB2 CRELD1 RPS24
PPA2 DAB1 RPL18A SH3KBP1 GNB1 RPS13 PLCXD3 ACTC1 PRKAR1B RPS25 YWHAG NXPH4 PCDH8 RPL36AL VCP SLC6A11 PDE10A GNG4 FKBP1A RAP2A RTN3 AP1M1 MYLK RPS7 ROCK1
FGA SH3GL2 WASF2 RPL26 PPP2CA RPL37 RPS3A SLC16A1 RPL19 EIF3L PABPC1 EIF3B PRKAR2A CNNM2 GNG12 RPL31 GNAZ RPL22 RPL34 EIF4G3 CDH10 PPP3R1 EIF2S2 RPS19 ARFGAP3
YWHAQ RPS6KB1 GPC6 CC2D1A RPL27A RPL18 RPS11 FCHO2 RPS20 RPS27 USP46 RPS23 RPS15A DMTN SPARC TTYH1 SLITRK5 APOA4 ATP8A1 PLXNA1 CORIN RAB1B HNRNPL RPS6KA6 AXIN1
MLF2 PPP2R1B MAGI3 RAB18 RPL36 RIMS4 CDH23 RPS6KA1 RPL6 LIN7C DPYSL3 EIF3D HNRNPDL GPC4 RPL35 RPL8 RPL29 RPL11 ACTBL2 RPS28 FZD5 EEF1D VCAN GNB5 RPS6KA4
RPL13A ARPC1A CNTN1 EIF6 MAP1LC3A NCAN ACTN1 RPS15 RABAC1 RPL37A PAK6 FLOT2 ARPC2 LRRTM4 PPFIA4 RPL7AP10 EIF3I RPLP0 CYFIP2 PPP2R2A STX2 RPL12 WIPF3 GNG7 BIN1
SRPX2 RPSA RPL35A TBC1D24 EIF5 AKR1A1 GDI2 NWD2 RHOB EEF1A2 RPS10 HNRNPD PPP3CA ADORA3 CPNE4 PPFIA2 WDR1 VGF TDRD5 RPL21 RPL32 RPL3 RPL15 HNRNPM HNRNPA0
RPL14 YBX3 TDRD6 CLU RHEBP1 RPL13 PRKAR1A PPP3CB RPL10A RPL27 NUFIP1 ADORA2B CORO1A GNG13 SQSTM1 ELMOD1

Gene set: synapse
The junction between a nerve fiber of one neuron and another neuron or muscle fiber or glial cell; the site of interneuronal communication. As the nerve fiber approaches the synapse it enlarges into a specialized structure, the presynaptic nerve ending, which contains mitochondria and synaptic vesicles. At the tip of the nerve ending is the presynaptic membrane; facing it, and separated from it by a minute cleft (the synaptic cleft) is a specialized area of membrane on the receiving cell, known as the postsynaptic membrane. In response to the arrival of nerve impulses, the presynaptic nerve ending secretes molecules of neurotransmitters into the synaptic cleft. These diffuse across the cleft and transmit the signal to the postsynaptic membrane. (Gene Ontology, GO_0045202)
